Organism: Homo sapiens
Source: HGNC gene groups

Members (4):
- BPTF (bromodomain PHD finger transcription factor)
- RBBP4 (RB binding protein 4, chromatin remodeling factor)
- SMARCA1 (SNF2 related chromatin remodeling ATPase 1)
- RBBP7 (RB binding protein 7, chromatin remodeling factor)

Gene group: NURF complex
Nucleosome Remodeling Factor (NURF) is an ATP-dependent chromatin remodeling complex that catalyzes nucleosome sliding in order to regulate gene transcription. It contains an ISWI ATPase (SMARCA1), making it part of the ISWI family of chromatin remodeling complexes. NURF is highly conserved among eukaryotes and is involved in transcriptional regulation of developmental genes. References: PMID:21920360, PMID:21289071, PMID:25456412.
Identifier: HGNC group 1363
Parent terms: subgroup of ISWI complexes
